# regulation of skeletal muscle contraction by regulation of release of sequestered calcium ion (GO:0014809)

Organism: Mus musculus
Source: miEAA, GO Annotations indirect mature

microRNAs (17):
- mmu-let-7b-5p
- mmu-miR-136-5p
- mmu-miR-17-5p
- mmu-miR-210-3p
- mmu-miR-3065-5p
- mmu-miR-31-5p
- mmu-miR-340-5p
- mmu-miR-466d-5p
- mmu-miR-466f
- mmu-miR-466h-5p
- mmu-miR-466i-5p
- mmu-miR-466j
- mmu-miR-466k
- mmu-miR-466l-5p
- mmu-miR-466m-5p
- mmu-miR-466n-5p
- mmu-miR-669m-5p
